Organism: Homo sapiens
Source: Harmonizome dataset Pathway Commons Protein-Protein Interactions
Set type: interacting protein
Association: protein-protein associations from low-throughput or high-throughput protein-protein interaction data
Measurement: association by data aggregation

Genes (96):
AFF1, BPTF, CCNC, CCNT1, CCNT2, CDK19, CDK8, CDK9, CHD1, CPSF1, CUL3, EAF1, EAF2, ELL, ELL2, ELL3, GTF2A1, GTF2F2, H3-3A, H3-4, ING1, ING2, KAT2A, KAT2B, KDM5A,
MED1, MED10, MED11, MED12, MED13, MED13L, MED14, MED15, MED16, MED17, MED18, MED19, MED20, MED21, MED23, MED25, MED26, MED27, MED28, MED29, MED31, MED4, MED6, MED7, MED8,
MED9, MYC, NRF1, PHF8, POLR2A, POLR2B, POLR2C, POLR2D, POLR2E, POLR2F, POLR2G, POLR2H, POLR2I, POLR2J, POLR2K, POLR2L, SF3B3, SUMO1, SUPT3H, TADA2A, TADA3, TAF1, TAF10, TAF11, TAF12,
TAF13, TAF15, TAF1B, TAF1L, TAF2, TAF3, TAF4, TAF4B, TAF5L, TAF6, TAF6L, TAF7, TAF8, TAF9, TAF9B, TBP, TBPL1, TP53, TRRAP, UBE2I, UHRF2

Gene list: TAF5
TAF5 RNA polymerase II, TATA box binding protein (TBP)-associated factor, 100kDa. Initiation of transcription by RNA polymerase II requires the activities of more than 70 polypeptides. The protein that coordinates these activities is transcription factor IID (TFIID), which binds to the core promoter to position the polymerase properly, serves as the scaffold for assembly of the remainder of the transcription complex, and acts as a channel for regulatory signals. TFIID is composed of the TATA-binding protein (TBP) and a group of evolutionarily conserved proteins known as TBP-associated factors or TAFs. TAFs may participate in basal transcription, serve as coactivators, function in promoter recognition or modify general transcription factors (GTFs) to facilitate complex assembly and transcription initiation. This gene encodes an integral subunit of TFIID associated with all transcriptionally competent forms of that complex. This subunit interacts strongly with two TFIID subunits that show similarity to histones H3 and H4, and it may participate in forming a nucleosome-like core in the TFIID complex. [provided by RefSeq, Jul 2008] (NCBI Entrez Gene Database, 6877)
Link: http://www.ncbi.nlm.nih.gov/gene/6877
